mitochondrial mRNA surveillance
Sus scrofa, Gene Ontology annotations

The set of processes involved in identifying and degrading messenger RNA (mRNA) within the mitochondrion.

Identifier: GO:0035946
Synonyms: mitochondrial aberrant RNA catabolic process; mitochondrial messenger RNA surveillance; mitochondrial mRNA quality control
Parent terms: is a mitochondrial mRNA catabolic process; is a mitochondrial RNA surveillance
Aspect: biological process
Evidence codes: IEA electronic annotation

Genes annotated directly (1):
- SUPV3L1 (Suv3 like RNA helicase): involved in, IEA
